# muscle cell of abdominal 1 lateral transverse muscle 4

Organism: Drosophila melanogaster
Source: Alliance of Genome Resources curated wild-type expression

Any muscle cell (FBbt:00005074) that is part of some abdominal 1 lateral transverse muscle 4 (FBbt:00058498).

Genes expressed here (2):
- ap (apterous): (embryonic stage, in situ reporter) PMID:1524829
- Con (Connectin): (embryonic stage, protein expression) PMID:1505024; (embryonic stage, transcript expression) PMID:1505024

Identifier: FBbt:00000678
Synonyms: A1 LT4 cell
Parent terms: is a muscle cell of A1-7 lateral transverse muscle 4; is a abdominal 1 lateral transverse muscle cell; part of abdominal 1 lateral transverse muscle 4
